Organism: Homo sapiens
Source: Enrichr library PFOCR Pathways 2023
Set type: genes read from a pathway figure of a published paper
Resource: https://pfocr.wikipathways.org/

Genes (16):
CCK, DLL3, INS, INS2, INSR, LFNG, MAFA, MAML2, MAML3, MFNG, MTOR, NCSTN, NUMBL, PDX1, PRKCZ, PTCRA

Gene set: PMC3995826 F2
Study: PMC3995826
